peroxisome signal sequence receptor activity
Caenorhabditis elegans, Gene Ontology annotations

Binding to a peroxisomal targeting sequence, a short stretch of amino acids found in a protein that acts as a signal to localize the protein to the peroxisome.

Identifier: GO:0000268
Synonyms: PTS receptor
Parent terms: is a signal sequence receptor activity
Aspect: molecular function
Evidence codes: IDA direct assay

Genes annotated directly (1):
- prx-5 (TPR_REGION domain-containing protein): enables, IDA PMID:11025529; IDA PMID:11361338
